# mesenchymal cell fate commitment

Organism: Mus musculus
Source: Gene Ontology annotations
Aspect: biological process
Evidence codes: IDA direct assay

The process in which a cell becomes committed to become a mesenchymal cell.

Genes annotated directly (1):
- Chrd (chordin): involved in, IDA PMID:11969257

Identifier: GO:0014030
Parent terms: is a cell fate commitment; part of mesenchymal cell differentiation
